Organism: Homo sapiens
Source: miEAA, miRWalk GO mature

microRNAs (11):
hsa-miR-100-5p hsa-miR-296-3p hsa-miR-877-5p hsa-miR-25-3p hsa-miR-769-5p hsa-miR-93-5p hsa-miR-760 hsa-miR-423-3p hsa-miR-99a-5p hsa-miR-92a-3p hsa-miR-181b-5p

microRNA set: GO0017070 u6 snrna binding
